intestinal lipid absorption
Sus scrofa, Gene Ontology annotations

A process in which lipids are taken up from the contents of the intestine.

Identifier: GO:0098856
Parent terms: is a intestinal absorption
Child terms with annotated genes: intestinal cholesterol absorption (4)
Aspect: biological process
Evidence codes: IEA electronic annotation

Genes annotated directly (2):
- FABP2 (fatty acid binding protein 2): involved in, IEA
- UGCG (UDP-glucose ceramide glucosyltransferase): involved in, IEA

Further genes annotated to more specific terms (4):
- NPC1L1 (NPC1 like intracellular cholesterol transporter 1)
- NPC1 (NPC intracellular cholesterol transporter 1)
- LIMA1 (LIM domain and actin binding 1)
- CEL (carboxyl ester lipase)
